Organism: Danio rerio
Source: ZFIN single-gene phenotypes, by affected structure or process
Aspect: biological process

Genes whose perturbation gives this phenotype (1):
- coil (coilin p80): (decreased process quality) WT + MO1-coil ZDB-PUB-100408-9

Further genes annotated to more specific terms (2):
- prpf8 (pre-mRNA processing factor 8)
- sart3 (spliceosome associated factor 3, U4/U6 recycling protein)

Phenotype: spliceosomal snRNP assembly
The aggregation, arrangement and bonding together of one or more snRNA and multiple protein components to form a ribonucleoprotein complex that is involved in formation of the spliceosome.
Identifier: GO:0000387
Parent terms: is a protein-RNA complex assembly; part of mRNA splicing, via spliceosome
Child terms with annotated genes: spliceosomal tri-snRNP complex assembly (2)
